Organism: Macaca mulatta
Source: Gene Ontology annotations
Aspect: biological process
Evidence codes: IEA electronic annotation

Genes annotated directly: involved in, IEA (7):
- ATP7A
- SLC30A1 (solute carrier family 30 member 1)
- ATOX1
- SLC31A1 (solute carrier family 31 member 1)
- ATP7B
- SLC31A2 (solute carrier family 31 member 2)
- SLC11A2 (solute carrier family 11 member 2)

Further genes annotated to more specific terms (3):
STEAP2, STEAP3, STEAP4

GO term: copper ion transport
The directed movement of copper (Cu) ions into, out of or within a cell, or between cells, by means of some agent such as a transporter or pore.
Identifier: GO:0006825
Parent terms: is a transition metal ion transport
Child terms with annotated genes: copper ion import (7); copper ion transmembrane transport (4)
